GO term: transsulfuration
Species: Xenopus laevis
Database: Gene Ontology annotations
Description: The interconversion of homocysteine and cysteine via cystathionine. In contrast with enteric bacteria and mammals, Saccharomyces cerevisiae has two transsulfuration pathways employing two separate sets of enzymes.
Identifier: GO:0019346
Synonyms: transsulphuration
Parent terms: is a homocysteine metabolic process; is a proteinogenic amino acid metabolic process
Aspect: biological process
Evidence codes: IEA electronic annotation

Genes annotated directly (1):
- cth.L (cystathionine gamma-lyase L homeolog): acts upstream of or within, IEA
